Relations of Homo sapiens TTN in curated interaction databases, through Pathway Commons

TTN interacts with ABLIM1 (IntAct/BioGRID) [PMID 23414517]; ABLIM2 (IntAct/BioGRID) [PMID 23414517]; ABTB2 (BioGRID) [PMID 33961781]; ACTA1 (HPRD) [PMID 9251807]; ACTA2 (IntAct) [PMID 9501083]; ACTN1 (IntAct/BioGRID/HPRD) [PMID 9501083, 11101506, 11305911]; ACTN2 (IntAct/BioGRID/HPRD) [PMID 7687848, 9501083, 11101506, 11846417, 16902413, 23414517]; ACTN3 (IntAct/BioGRID) [PMID 23414517]; ACTN4 (IntAct/BioGRID) [PMID 23414517]; ADAM2 (IntAct/BioGRID) [PMID 28514442]; ADARB1 (BioGRID) [PMID 32433965]; ADGRG2 (HPRD) [PMID 15174051]; ADRA1B (HPRD) [PMID 15174051]; ADRB2 (BioGRID) [PMID 23798571]; AGA (HPRD) [PMID 15174051]; AGR2 (BioGRID/HPRD) [PMID 11448995, 30575818]; AGRN (BioGRID) [PMID 29872149]; AHSG (HPRD) [PMID 15174051]; AIMP2 (BioGRID) [PMID 35546148]; ALB (IntAct/BioGRID/HPRD) [PMID 15174051]; AMOT (IntAct/BioGRID) [PMID 23414517]; AMPD3 (HPRD) [PMID 15174051]; ANK1 (BioGRID/HPRD) [PMID 12444090, 16962094]; ANKDD1A (BioGRID) [PMID 33961781]; ANKRD1 (IntAct/BioGRID) [PMID 14583192, 23414517].
TTN interacts with ANKRD2 (BioGRID/HPRD) [PMID 14583192]; ANKRD23 (BioGRID/HPRD) [PMID 14583192]; ANKRD28 (IntAct/BioGRID) [PMID 23414517]; ANXA7 (BioGRID) [PMID 26344197]; AP1M1 (HPRD) [PMID 15174051]; AP4E1 (HPRD) [PMID 15174051]; APOA1 (HPRD) [PMID 15174051]; APOA2 (HPRD) [PMID 15174051]; APOA4 (HPRD) [PMID 15174051]; APOC1 (HPRD) [PMID 15174051]; APOC2 (HPRD) [PMID 15174051]; APOC3 (HPRD) [PMID 15174051]; APOE (HPRD) [PMID 15174051]; ARF6 (BioGRID) [PMID 35844135]; ARL4C (BioGRID) [PMID 35844135]; ARRB1 (IntAct/BioGRID) [PMID 17620599]; ASF1B (IntAct/BioGRID) [PMID 17353931]; ASH2L (IntAct/BioGRID) [PMID 23414517]; ATG16L1 (BioGRID) [PMID 37689310]; ATM (HPRD) [PMID 15174051]; ATP5F1B (IntAct/BioGRID) [PMID 30021884]; ATP5F1D (IntAct/BioGRID) [PMID 23414517]; BAP1 (BioGRID) [PMID 35446349]; BBC3 (HPRD) [PMID 15174051]; BIRC3 (BioGRID) [PMID 30948266].
TTN interacts with BMI1 (IntAct) [PMID 34316702]; BRCA1 (BioGRID) [PMID 26831064]; C1QBP (BioGRID) [PMID 32877691]; C1QTNF9 (IntAct/BioGRID) [PMID 23414517]; CABLES1 (HPRD) [PMID 15174051]; CALM1 (BioGRID/HPRD) [PMID 7607248, 11178895]; CALM2 (IntAct/BioGRID/HPRD) [PMID 7607248, 11178895]; CALM3 (BioGRID/HPRD) [PMID 7607248, 11178895]; CALU (IntAct/BioGRID) [PMID 30021884]; CAMTA1 (HPRD) [PMID 15174051]; CAPN3 (IntAct/BioGRID/HPRD) [PMID 8537379, 9642272, 20860623, 23414517]; CCT6A (IntAct/BioGRID) [PMID 23414517]; CDC45 (HPRD) [PMID 15174051]; CDCP1 (HPRD) [PMID 15174051]; CDH1 (BioGRID) [PMID 25468996]; CDK2 (BioGRID) [PMID 21319273, 25852190]; CEP44 (HPRD) [PMID 15174051]; CEP57 (BioGRID) [PMID 23443559]; CFB (HPRD) [PMID 15174051]; CFD (HPRD) [PMID 15174051]; CFH (HPRD) [PMID 15174051]; CFTR (IntAct) [PMID 36012204]; CHD4 (IntAct/BioGRID) [PMID 23414517]; CHKB (HPRD) [PMID 15174051]; CHMP4C (BioGRID) [PMID 31586073].
TTN interacts with CLCA2 (HPRD) [PMID 15174051]; CLIP4 (IntAct/BioGRID) [PMID 23414517]; CNOT1 (HPRD) [PMID 15174051]; COPS5 (IntAct/BioGRID) [PMID 21145461]; CPSF6 (BioGRID) [PMID 22939629]; CRB1 (HPRD) [PMID 15174051]; CROT (HPRD) [PMID 15174051]; CRY1 (IntAct) [PMID 23133559]; CRYAB (BioGRID/HPRD) [PMID 14676215]; CST3 (HPRD) [PMID 15174051]; CTSL (HPRD) [PMID 15174051]; CUL2 (IntAct/BioGRID) [PMID 21145461]; CUL3 (IntAct/BioGRID) [PMID 21145461, 35563538]; CUL4A (BioGRID) [PMID 32235678]; CUL4B (IntAct/BioGRID) [PMID 21145461]; CUL7 (BioGRID) [PMID 24711643]; DCD (HPRD) [PMID 15174051]; DCTN1 (BioGRID) [PMID 34079125]; DDX56 (IntAct) [PMID 17353931]; DERL1 (HPRD) [PMID 15174051]; DFFA (IntAct) [PMID 17353931]; DGKG (HPRD) [PMID 15174051]; DICER1 (HPRD) [PMID 15174051]; DMD (HPRD) [PMID 15174051]; DNAJB5 (IntAct/BioGRID) [PMID 23414517].
TTN interacts with DNAJB6 (IntAct/BioGRID) [PMID 23414517]; DVL2 (BioGRID) [PMID 34299191]; DYRK2 (IntAct/BioGRID) [PMID 23602568]; DYSF (IntAct/BioGRID) [PMID 23414517]; EBLN1 (IntAct/BioGRID) [PMID 30021884]; EGFR (BioGRID) [PMID 28065597]; ENO1 (IntAct/BioGRID) [PMID 23414517]; ENO3 (IntAct/BioGRID) [PMID 23414517]; EPHA1 (IntAct/BioGRID) [PMID 35384245]; ERP29 (IntAct/BioGRID) [PMID 30021884]; ESR1 (IntAct/BioGRID) [PMID 25604459, 33731348]; ESR2 (IntAct) [PMID 25604459]; EWSR1 (BioGRID) [PMID 24999758]; EXOSC10 (IntAct/BioGRID) [PMID 23414517]; F2 (HPRD) [PMID 15174051]; F7 (HPRD) [PMID 15174051]; FBXO32 (BioGRID) [PMID 34702928]; FGA (HPRD) [PMID 15174051]; FHL1 (IntAct/BioGRID) [PMID 22778266, 23414517]; FHL2 (BIND/BioGRID/HPRD) [PMID 12432079]; FLNA (IntAct/HPRD) [PMID 16902413]; FN1 (IntAct/BioGRID/HPRD) [PMID 15174051, 23414517]; FNDC3B (IntAct/BioGRID) [PMID 23414517]; FOXO1 (BioGRID) [PMID 36964488]; FSTL1 (IntAct) [PMID 20860622].
TTN interacts with FZR1 (BioGRID) [PMID 33306668]; GABARAP (IntAct/BioGRID) [PMID 23414517]; GABBR1 (HPRD) [PMID 15174051]; GAN (BioGRID) [PMID 26460568]; GANC (BioGRID) [PMID 35831314]; GARIN5B (HPRD) [PMID 15174051]; GCN1 (HPRD) [PMID 15174051]; GFAP (HPRD) [PMID 15174051]; GJC2 (HPRD) [PMID 15174051]; GRAP2 (HPRD) [PMID 15174051]; GSN (HPRD) [PMID 15174051]; H1-2 (IntAct/BioGRID) [PMID 30021884]; H1-5 (IntAct/BioGRID) [PMID 30021884]; H2AC12 (IntAct/BioGRID) [PMID 30021884]; H2AC4 (IntAct/BioGRID) [PMID 30021884]; H2AC8 (IntAct/BioGRID) [PMID 30021884]; H2BC12L (IntAct/BioGRID) [PMID 30021884]; H2BC18 (IntAct/BioGRID) [PMID 30021884]; H2BC21 (IntAct/BioGRID) [PMID 30021884]; H2BC9 (IntAct/BioGRID) [PMID 30021884]; H4C1 (BioGRID) [PMID 30804502]; H4C11 (BioGRID) [PMID 30804502]; H4C12 (BioGRID) [PMID 30804502]; H4C13 (BioGRID) [PMID 30804502]; H4C14 (BioGRID) [PMID 30804502].
TTN interacts with H4C15 (BioGRID) [PMID 30804502]; H4C16 (BioGRID) [PMID 30804502]; H4C2 (BioGRID) [PMID 30804502]; H4C3 (BioGRID) [PMID 30804502]; H4C4 (BioGRID) [PMID 30804502]; H4C5 (BioGRID) [PMID 30804502]; H4C6 (BioGRID) [PMID 30804502]; H4C8 (BioGRID) [PMID 30804502]; H4C9 (BioGRID) [PMID 30804502]; HEXIM1 (BioGRID) [PMID 29845934]; HEY1 (BioGRID) [PMID 27129302]; HK1 (IntAct/BioGRID) [PMID 29568061]; HMGA1 (IntAct/BioGRID) [PMID 30021884]; HNRNPA1L2 (IntAct/BioGRID) [PMID 30021884]; HNRNPA2B1 (IntAct/BioGRID) [PMID 30021884]; HNRNPDL (IntAct/BioGRID) [PMID 30021884]; HNRNPF (IntAct/BioGRID) [PMID 30021884]; HP (HPRD) [PMID 15174051]; HPX (HPRD) [PMID 15174051]; HSPA1A (IntAct/BioGRID) [PMID 23414517]; HSPA1B (IntAct/BioGRID) [PMID 23414517]; HSPA7 (BioGRID) [PMID 23414517]; HSPB2 (IntAct/BioGRID) [PMID 26465331]; HSPB8 (IntAct/BioGRID) [PMID 32707033]; HSPE1 (IntAct/BioGRID) [PMID 30021884].
TTN interacts with IGDCC4 (HPRD) [PMID 15174051]; IGHG1 (IntAct/HPRD) [PMID 15174051]; IGKC (HPRD) [PMID 15174051]; IRF2 (IntAct/BioGRID) [PMID 30833792]; ITGA2 (HPRD) [PMID 15174051]; ITGB1BP2 (IntAct/BioGRID) [PMID 23414517]; ITGB5 (IntAct/BioGRID/HPRD) [PMID 15174051, 23414517]; ITIH1 (HPRD) [PMID 15174051]; JARID2 (HPRD) [PMID 15174051]; JPH1 (IntAct/BioGRID) [PMID 23414517]; KCNK3 (IntAct) [PMID 36012204]; KCNMA1 (HPRD) [PMID 15174051]; KLK3 (HPRD) [PMID 15174051]; KRAS (BioGRID) [PMID 30639242]; KRI1 (IntAct/BioGRID) [PMID 30021884]; KRT1 (HPRD) [PMID 15174051]; KRT10 (HPRD) [PMID 15174051]; KRT13 (HPRD) [PMID 15174051]; KRT14 (HPRD) [PMID 15174051]; KRT16 (HPRD) [PMID 15174051]; KRT5 (HPRD) [PMID 15174051]; KRT6A (HPRD) [PMID 15174051]; KRT6B (HPRD) [PMID 15174051]; KRT8 (IntAct/BioGRID) [PMID 30021884]; KRT9 (HPRD) [PMID 15174051].
TTN interacts with KTN1 (IntAct/BioGRID) [PMID 30021884]; KY (BIND) [PMID 15385448]; LAT (HPRD) [PMID 15174051]; LATS1 (BioGRID) [PMID 33961781]; LDB3 (HPRD) [PMID 15174051]; LIMS1 (IntAct/BioGRID) [PMID 23414517]; LMNA (BioGRID) [PMID 25948554]; MAP1LC3A (IntAct/BioGRID) [PMID 35044719]; MAP1LC3B (IntAct/BioGRID) [PMID 20562859, 35044719]; MAPK1 (BioGRID) [PMID 22778266]; MAPT (IntAct) [PMID 35063084]; MAST2 (IntAct/BioGRID) [PMID 23414517]; MCM2 (BioGRID) [PMID 25963833]; MCRS1 (IntAct) [PMID 17353931]; MECOM (BioGRID) [PMID 33961781]; MED10 (IntAct) [PMID 15175163]; MED19 (IntAct) [PMID 15175163]; MED26 (IntAct) [PMID 15175163]; MED29 (IntAct) [PMID 15175163]; MEPCE (BioGRID) [PMID 29845934]; MIA2 (HPRD) [PMID 15174051]; MOB3A (BioGRID) [PMID 37536630]; MST1R (IntAct/BioGRID) [PMID 35384245]; MTMR6 (BioGRID) [PMID 28675297]; MYBPC1 (IntAct/BioGRID/HPRD) [PMID 1429890, 23414517].
TTN interacts with MYBPC2 (IntAct/BioGRID) [PMID 23414517]; MYBPC3 (BioGRID/HPRD) [PMID 8631348]; MYBPH (IntAct/BioGRID) [PMID 23414517]; MYC (IntAct/BioGRID) [PMID 21150319, 35013218]; MYCBP2 (IntAct/BioGRID) [PMID 23414517]; MYCN (BioGRID) [PMID 35013218]; MYH9 (HPRD) [PMID 8063857]; MYL4 (HPRD) [PMID 15174051]; MYOM1 (IntAct/BioGRID/HPRD) [PMID 7588733, 23414517]; MYOM2 (IntAct/BioGRID/HPRD) [PMID 7505783, 23414517]; MYPN (BioGRID) [PMID 14583192]; NBR1 (BIND/BioGRID/HPRD) [PMID 15802564, 33545068]; NCOA3 (HPRD) [PMID 15174051]; NEB (IntAct/HPRD) [PMID 11851340, 12482578, 16902413]; NEDD8 (IntAct/BioGRID) [PMID 21145461]; NEK9 (IntAct/BioGRID) [PMID 23414517]; NEO1 (IntAct/BioGRID) [PMID 23414517]; NFYC (IntAct/BioGRID) [PMID 35140242]; NINL (BioGRID) [PMID 26485645]; NLRC4 (HPRD) [PMID 15174051]; NPHS1 (HPRD) [PMID 15174051]; NPM1 (IntAct/BioGRID) [PMID 30021884]; NR3C1 (BioGRID) [PMID 31182584]; NTRK1 (IntAct/BioGRID) [PMID 25921289, 35384245]; NUDCD2 (BioGRID) [PMID 32665550].
TTN interacts with OBSCN (IntAct/DIP/BioGRID) [PMID 11448995, 17716621, 20133654, 20489725, 23414517]; OBSL1 (IntAct/DIP/HPRD) [PMID 15174051, 20133654, 20489725]; OPTN (IntAct/BioGRID) [PMID 23414517]; OR2T6 (HPRD) [PMID 15174051]; OR3A2 (HPRD) [PMID 15174051]; OR8D2 (HPRD) [PMID 15174051]; PALB2 (HPRD) [PMID 15174051]; PARD3 (IntAct/BioGRID) [PMID 23414517]; PCDH1 (HPRD) [PMID 15174051]; PCED1B (HPRD) [PMID 15174051]; PDE4B (HPRD) [PMID 15174051]; PDK4 (IntAct/BioGRID) [PMID 32707033]; PDZRN4 (HPRD) [PMID 15174051]; PEG3 (HPRD) [PMID 15174051]; PF4V1 (HPRD) [PMID 15174051]; PHB1 (BioGRID) [PMID 27025967]; PHGDH (IntAct/BioGRID) [PMID 23414517]; PIAS1 (BioGRID) [PMID 34537242]; PIK3R4 (IntAct/BioGRID) [PMID 30021884]; PKHD1 (BioGRID) [PMID 23414517]; PKM (IntAct) [PMID 24606918]; PLA2G4F (HPRD) [PMID 15174051]; PLAG1 (HPRD) [PMID 15174051]; POMP (IntAct/BioGRID) [PMID 23414517]; POU6F2 (HPRD) [PMID 15174051].
TTN interacts with PPBP (HPRD) [PMID 15174051]; PRG4 (HPRD) [PMID 15174051]; PRKN (BioGRID) [PMID 35256949]; PRSS3 (HPRD) [PMID 15174051]; PUF60 (IntAct/BioGRID) [PMID 17353931]; PYGM (IntAct/BioGRID) [PMID 23414517]; QTRT2 (HPRD) [PMID 15174051]; RAB11A (BioGRID) [PMID 37232246]; RANBP2 (HPRD) [PMID 15174051]; RANBP3 (HPRD) [PMID 15174051]; RAPGEF2 (BioGRID) [PMID 25332235]; RARA (BioGRID) [PMID 30021884]; RBM3 (BioGRID) [PMID 26472337]; RESF1 (HPRD) [PMID 15174051]; RLF (HPRD) [PMID 15174051]; RNF167 (IntAct/BioGRID) [PMID 23414517]; RNF2 (BioGRID) [PMID 24457600]; RNF43 (BioGRID) [PMID 34702444]; RPL12 (IntAct/BioGRID) [PMID 23414517]; RSL1D1 (IntAct/BioGRID) [PMID 30021884]; RSPH6A (BioGRID) [PMID 33961781]; RYR1 (IntAct/BioGRID) [PMID 23414517]; RYR2 (HPRD) [PMID 15174051]; SACS (HPRD) [PMID 15174051]; SAR1B (BioGRID) [PMID 35844135].
TTN interacts with SCAF1 (HPRD) [PMID 15174051]; SCGB1D2 (HPRD) [PMID 14583192]; SCN5A (HPRD) [PMID 15174051]; SCO1 (IntAct/BioGRID) [PMID 29568061]; SEC61B (HPRD) [PMID 15174051]; SEMA6C (HPRD) [PMID 15174051]; SERPING1 (HPRD) [PMID 15174051]; SETX (HPRD) [PMID 15174051]; SF1 (IntAct/BioGRID) [PMID 23414517]; SGCG (IntAct/BioGRID) [PMID 23414517]; SGO2 (HPRD) [PMID 15174051]; SH3BP5 (HPRD) [PMID 15174051]; SH3GLB1 (IntAct/BioGRID) [PMID 23414517]; SLA2 (HPRD) [PMID 15174051]; SLC15A3 (IntAct/BioGRID) [PMID 30833792]; SLC16A11 (IntAct) [PMID 28666119]; SLC1A5 (HPRD) [PMID 15174051]; SLC25A13 (HPRD) [PMID 15174051]; SLC9A8 (HPRD) [PMID 15174051]; SMURF2 (IntAct) [PMID 18157088]; SNRNP40 (BioGRID) [PMID 37689310]; SORBS3 (HPRD) [PMID 15174051]; SP1 (BioGRID) [PMID 22266860]; SPAST (HPRD) [PMID 15174051]; SPATA31A7 (HPRD) [PMID 15174051].
TTN interacts with SPEN (BioGRID) [PMID 22939629]; SQSTM1 (BIND/BioGRID) [PMID 15802564, 33545068, 34402565]; SRPK2 (IntAct/BioGRID) [PMID 23602568]; SRSF2 (BioGRID) [PMID 22939629]; ST13 (HPRD) [PMID 15174051]; STIP1 (BioGRID) [PMID 33239621]; STK38L (IntAct) [PMID 30108113]; STT3B (IntAct/BioGRID) [PMID 30021884]; STUB1 (BioGRID) [PMID 34702928]; SUN2 (IntAct) [PMID 22555292]; SYNM (IntAct) [PMID 25447537]; TAB2 (IntAct/BioGRID) [PMID 23414517]; TARDBP (IntAct/BioGRID) [PMID 30021884]; TCAP (BIND/IntAct/DIP/BioGRID/HPRD) [PMID 9645487, 9804419, 9817758, 11846417, 12446666, 15582318 and 5 more]; THRAP3 (HPRD) [PMID 15174051]; TIAM1 (HPRD) [PMID 15174051]; TIPARP (BioGRID) [PMID 35439318]; TLE3 (IntAct/BioGRID) [PMID 28514442, 33961781]; TLN2 (HPRD) [PMID 15174051]; TMEM115 (HPRD) [PMID 15174051]; TMEM79 (BioGRID) [PMID 32924931]; TRAPPC11 (HPRD) [PMID 15174051]; TRIM54 (BioGRID) [PMID 34702928]; TRIM55 (BioGRID) [PMID 18157088, 31628103, 34702928]; TRIM63 (IntAct/BioGRID/HPRD) [PMID 11243782, 11927605, 15967462, 17215480, 18157088, 23414517 and 3 more].
TTN interacts with TRIM67 (BioGRID) [PMID 36215168]; TSC22D1 (HPRD) [PMID 15174051]; TSC22D2 (BioGRID) [PMID 27337956]; TSPAN33 (BioGRID) [PMID 33961781]; TTC3 (IntAct/BioGRID) [PMID 23414517]; TTPAL (HPRD) [PMID 15174051]; TTR (HPRD) [PMID 15174051]; TULP3 (BioGRID) [PMID 33187986]; UBE2A (BioGRID) [PMID 28031328]; UBE2I (IntAct/BioGRID) [PMID 23414517]; UBR5 (BioGRID) [PMID 31365120]; UGP2 (IntAct/BioGRID) [PMID 23414517]; USP7 (BioGRID) [PMID 36243803]; VAV2 (IntAct/BioGRID) [PMID 18654987, 23414517]; VDAC1 (IntAct) [PMID 17353931]; VPS35 (IntAct) [PMID 24980502]; YWHAQ (BioGRID) [PMID 20618440]; YWHAZ (IntAct) [PMID 20618440]; ZNF232 (HPRD) [PMID 15174051]; ZNF292 (HPRD) [PMID 15174051]; ZRANB1 (BioGRID) [PMID 35944360]; ZSWIM7 (IntAct) [PMID 31665741].
TTN is in a complex with TCAP (IntAct/CORUM) [PMID 14681455, 16407954, 19622741].